Factor: SUPT5H (SPT5 homolog, DSIF elongation factor subunit)
Organism: Homo sapiens
Source: GTRD 20.06 (part 7 of 7)
Method: at least one ChIP-seq meta-cluster of the factor in the promoter, -1000 to +100 bp from the transcription start site

Bound genes, continued:
RAB3IP-DT, IMMT, WRN, MAP3K2, DDRGK1, EPHB1, AC097724.1, ACACA, AC119677.1, HDHD3, ENSG00000272834, SLC20A1, SUN3, MTATP8P2, HNRNPU, ADAD2, PTGER1, ENSG00000226942, WTAP, AL365181.4, ENSG00000278963, ZNF121, PUS3, DCK, ENSG00000213514,
ITGA2B, MAML2, PTK2B, NFIL3, ELOVL4, SH3TC2-DT, GLOD4, NSUN5P1, CCDC88B, ZNF57, ACKR2, ENSG00000233695, E2F4, THEM6, LMNA, MFSD11, AC104564.2, PCDHGB2, GATC, PHC1, ZNF778, GLRX2, ENSG00000261431, ABHD3, MSH4,
AC004917.1, PPP4R1, CENPH, ARHGAP21, AC135507.1, UROS, GPT, RBBP8, AC022364.1, PLEKHG6, RSRC1, C7orf57, FAM171A1, CNIH4, CD164, ENSG00000258741, CYRIB, MRPL54, ENSG00000262492, EBPL, AL358472.3, ADAMTS13, PCYOX1L, ZBTB35, UPP2,
ACSL5, MT-TQ, SAMD11, MAP2K3, CGGBP1, ZNF426, LINC02777, RNU6-1024P, MDGA2, GPATCH2L, FZD9, ENSG00000275645, AL731577.2, LRRC45, AC087500.2, ENSG00000242686, RBP7, ENSG00000256594, STRA6, BSN-DT, FCRL1, TAF4, EPM2AIP1, SLC29A1, RNU6-993P,
LINC01686, RAB30-DT, FAM124A, AC011498.6, ARF6, ABCC1, DDIT4, ARID5A, ENSG00000228485, ENSG00000233236, CDK20, PLSCR4, LSM2, TENT4A, RPL23AP82, ENSG00000224441, APLP2, ZNF878, NOVA2, SAP30-DT, SNORA8, SLC35E4, HS3ST5, GAREM2, CHCHD3,
ENSG00000174715, PAPLN, OSER1-DT, ERCC3, ATXN10, TDH, LOC105371240, SNORD14D, DCDC1, ADGRA3, MTND5P16, AC027290.1, EML2, NADK2, CLCC1, ARMC2, ATP6V0D1-DT, C1R, MED16, HOXB-AS4, PELI1, CDC37L1-DT, MIA3, RIOX2, ENSG00000262903,
KIAA0319, MTND4LP22, ITPR2, ENSG00000250644, GOSR2, ENSG00000280530, ENSG00000234604, ZNF44, ATOSA, PSMA5, ENSG00000267852, NEK5, ADI1, AC004542.2, SLC20A2, NUP62CL, LIG4, UBA6-DT, SPRED1, NTHL1, PGM1, MIR659, MED22, MAB21L3, LINC02851,
GMPR, HMCES, GNGT2, SEC61G-DT, NDUFC2, NIPAL2, HCG15, RPF1, UBAC2, TMEM259, ENSG00000224063, CHST2, CCT2, ALDH1B1, AC138028.3, CD53, ENSG00000236779, MIR3925, AL442128.2, STIM1-AS1, FAM86EP, SYNE1, RAD50, YIPF1, CGREF1,
MOB3C, CHAF1B, HOXD10, PDLIM1, ENSG00000217801, FOXF2, SNRPA, DENND6B, RAB7A, ENC1, ZNF615, KCTD20, AKAP5, HYMAI, RPL23AP79, PDE5A, PDP1, SLC38A1, IKZF3, PSD2-AS1, ANKRD44, CTSH, MICALL1, ATXN3, AC009309.1,
ZNF485, AP000781.1, CA13, TBL3, RNASEH1, PRSS23, TMPRSS9, WDR26, AC009630.3, PPIL6, ANKRD11-AS2, PUF60, RNU7-60P, TMEM14B, C8B, CUL4B, RBPJ, PSME1, TRAF3IP2, NUDCD1, HSPA14, AL121944.1, LRRC8B, AC090360.1, COPS8,
TRDMT1, ABCC2, UHRF1, STPG1, TNS2-AS1, STK17A, FHAD1, SSR3, MICB, ZNF436, ELOVL1, HAT1, G2E3, ENSG00000145391, TSHZ3, LINC02043, MINDY2-DT, GNA12, PPP1R12A, RSAD1, CPSF2, OSBP, MTMR7, TK1, PRRC2B,
PPP2R3C, CT69, ENSG00000277602, WDR70, TTPAL, PDK3, AXIN1, RYK, POLR2F, SNX9, RECQL5, UCK1, ENSG00000280429, HNRNPH1, MIR378D2HG, AGBL3, AP5B1, STT3A, ERLN, ZBTB11-AS1, UBQLN2, ENSG00000227775, DNAI3, FOXA3, TTC16,
RGS20, BMS1P4-AGAP5, AC024651.2, H2AC13, CUTA, SPMIP6, RNVU1-17, ENSG00000258777, MEF2C-AS1, CHMP1A, MIR647, RND2, GLB1L2, TAGLN, NAPA, SLC12A3, LOC105372705, EEF2KMT, RN7SL657P, ID2-AS1, SENP1, AC133919.1, FBXO24, PRXL2C, AC010735.2,
LINC01012, SYT11, CHAMP1, CT70, TLL1, FAM8A1, PALS1, TGM2, GREB1L, EHF, SCCPDH, GOLGA4, RPS10-NUDT3, WDR59, C1orf21-DT, RHBDL2, CCNO-DT, NFATC2, SPON2, MAG, BNIP2, NNT, GRHL2-DT, TAB3, LCMT1,
AC091814.1, KNOP1, CD79B, NUDT1, ZNF250, USP54, EPHA5-AS1, LIN37, GNL3, SLC38A5, CUL9, RXRB, ENSG00000248235, STMN3, HSBP1L1, AL136301.1, CBFA2T2, ENSG00000185168, LOC101927793, ENSG00000229927, HCFC1, ENSG00000205622, ENSG00000277957, ENSG00000258578, PER1,
LINC00471, CAPS2, CORO1A, MINDY3, ACTRT3, YWHAG, SNED1, SCFD2, LYSMD1, SSC5D, PFDN1, KIAA0753, ENSG00000267475, RPL15, ANKHD1-EIF4EBP3, AUP1, HYLS1, ENAH, AP001437.1, YAE1-DT, GPR37L1, EMB, GALNT11, FYTTD1, AF129075.1,
ZSCAN20, USP10, SLC16A13, LIG1, HECTD2, CSTF3, PIGL, SCAT8, NAPSB, SNX2, ENSG00000187534, SRGAP2C, ENSG00000263958, EFCAB3, RNF181, KBTBD7, SUN2, ENSG00000132204, TMEM190, ZBTB47, ITGA2-AS1, HOXC8, MVB12A, SPIRE1, HEATR5A,
CDKL5, TLN2, APEH, SACK1F, BACE2, GLS2, TEP1, RAPH1, ZPR1, AL158055.1, AC004895.1, RAB6B, BIN3, ENSG00000259717, TMEM268, ENSG00000255958, CCDC87, AC022098.4, XPC, PSCA, DPEP2, ENSG00000251445, VCPKMT, SMC6, SNORD10,
GLT8D2, DAPK3, PCGF6, AC092468.1, IGKJ3, HPCAL1, GPHRA, MTRF1, ENSG00000257941, PIDD1, ZBTB44-DT, TMEM218, ENPP1, CBX1, ENSG00000271714, C8orf76, CORO1B, MPHOSPH10, UBOX5, SPATS2, KLK8, METTL8, TRIM29, YIPF6, RNA5SP363,
TBC1D31, CEP295, COXFA4, PLAUR, TSNAX-DISC1, DPM1, SNORA31B, ECHS1, SFRP4, ROM1, TRAT1, AMZ2P1, LINC01436, AC108058.1, MRPL11, TXNDC11, ENSG00000251229, HIPK1-AS1, PEX11B, DTWD2, H1-2, PARD3B, ENSG00000235354, KAZN, ENSG00000265233,
TFEB, SLF1, ANKRD53, PRSS16, AC245014.3, RAB35-AS1, TRBV21OR9-2, CTIF, EIF5, MED26, C1QTNF6, ATP1B2, STK4, SKA3, ENSG00000272410, ENSG00000255045, RNF19A, GTF2IRD2B, ZNF711, ENSG00000234617, TMEM126A, ENSG00000279641, KEL, SPINT1, GLA,
FAM25A, TRIM26, VAT1, DENND3, VIPR1, DMTN, KIFC2, ENSG00000258633, ZNF678, CRACDL, SMCO4, ENSG00000267436, ADAT2, FAM234B, CYTH2, MIR4299, RN7SL510P, NBAS, MIR4453HG, FGF14-IT1, FBXL13, WT1, UBXN11, ABCC4, MIR1226,
RNF20, ENSG00000272438, NUCB1, ISG15, VTRNA1-1, IRF5, IDUA, LONRF1, IPO13, ENSG00000237276, MIRLET7I, ECI2-DT, PRDM4-AS1, ZNF706, ENSG00000264958, POLR2J, CNBP, MFAP2, SEMA4F, AL671710.1, SDHAP1, FOXD1, ENSG00000201592, CARD8, ENSG00000228293,
GARS1, MARS1, PAOX, HEY2, NR4A2, NEO1, CHMP6, SMARCAD1, LIX1L-AS1, SLX4, CNTROB, TM4SF19-AS1, P3H1, LINC01133, ENSG00000274322, ENSG00000234789, RPL7AP20, AL049780.1, NRIP1, BMP1, ENSG00000245322, SMC2, SLBP, CENPQ, BRCA1,
STK11, WDCP, ENSG00000279613, PHB2, MYEOV, WDR48, BUB1B, TTC4, LINC01730, CTNNAL1, TGFB1I1, ARHGAP22, CHST1, HMGB1, NME4, PSMA1, FRRS1, TRIR, CAPZA2, SMIM1, C14orf132, ENSG00000244300, ATP10D, PNCK, PGLS,
MIX23, PIGU, ENSG00000225981, IFI30, AP000254.2, HYPK, ENSG00000177738, P4HB, LRRC75A, POMK, EFNB3, DCTN1, TCAIM, WDR17, ENSG00000279207, LOC101929698, ENSG00000225039, LINC00620, ZEB1, AC005841.1, ENSG00000276609, OSR1, U73169.1, TAF11, ENSG00000231840,
GPD1, CCDC9B, ENSG00000279861, IST1, SLC27A5, ENSG00000250222, ALOX12B, ENSG00000262962, PSMB4, UNC13B, FAM131B-AS2, FRS2, SPAG16, LOC107984010, AC015845.2, DMWD, FH, UEVLD, TRIM58, RPN1, GS1-24F4.2, PIK3AP1, ENSG00000215440, GLI3, SNORD28,
SNORA64, MSX1, MIR1302-5, ENSG00000225938, RAB43, MYO1D, AC004160.1, ENSG00000224467, RHOBTB1, GTF2H3, ENSG00000188280, ENSG00000225511, SMC1B, NAGPA, SNORD38B, VPS33B, HMOX2, PARP10, LMNTD2, C11orf52, LINC01089, UBR3, MAL, FEZ2, SSB,
AC024560.3, FMC1-LUC7L2, AC139493.2, SMC5, MTRF1L, EREG, AL008635.1, AC008608.2, TRBV8-1, PRDX1, ZNF771, FOXA1, EGF, CDCA4, ZFHX2, NBDY, MRPS2, KLF15, MSH2, FNDC4, WDR41, MLEC, AP3S2, AL109811.2, HSPA1L,
ARPC1B, SPRY4, HAS2, ZNF577, NRIP3-DT, MAP1B, AC005180.1, TUBB2A, SNORD2, CD69, SEPTIN2, THY1, ENSG00000235214, SP8, TOB2, CLEC17A, NEURL1B, NGEF, TLE1, MIR3912, COL4A2, CDNF, C1S, MAFF, DPAGT1,
ENSG00000236751, ZER1, RPS14, PPIP5K2, KIAA1586, COX6C, RABL3, ENSG00000254860, LINC02985, UTP4, VPS51, ARNT, OAS2, ENSG00000249669, H2BC15, DPYSL5, SGO2, DNAJB9, PFKL, AC096920.1, ATP2C1, ESRP1, LINC01572, MRPS26, RPL5,
REV1, RFNG, AL138694.1, RERGL, ACIN1, ENSG00000281311, IFT122, RNU1-88P, EIF2B4, ABLIM3, ENSG00000245904, CD68, RPS6KA4, VPS35L, LINC01972, HERC6, HSCB, SOCS6, ENSG00000251003, NALT1, LDHB, PGK1, SS18L1, ENSG00000145075, C22orf15,
ENSG00000227543, TOPBP1, HEYL, SHD, ACTN3, GRHL1, ARHGAP28, CCZ1, PKN3, GLIPR1L2, ENSG00000279469, MRPS7, ENSG00000267582, GTF2H4, MATN1-AS1, HROB, TMEM141, AL353801.3, GGA1, ZNF562, MINK1, THAP10, STAU2, WT1-AS, CACNA2D2,
ENSG00000258924, DDX56, PLA2G4E-AS1, ENSG00000236940, ABTB3, PLEKHO1, ENSG00000233547, H3C1, LINC00881, PACSIN3, GPI, CILK1, SLC2A11, SMPD3, DCAF8, NAA15, NPAT, AC027373.1, ADCK1, AL592078.1, NFKBID, SGSM2, SNORA26, PNP, PELI3,
SMAD2, TRAPPC6A, PTPN3, FER1L4, WDR83OS, NOG, AC087623.3, PROSER2, AKAP19, ENSG00000268858, ENSG00000228288, RBP5, ING2-DT, CLDN4, DOLK, NUP54, IWS1, AC109454.2, CENPS, ZNHIT1, HLTF-AS1, SH3RF1, GNG12, LRP10, TPX2,
LHFPL1, CFAP97, KIAA0319L, BEGAIN, AL691432.2, ZFAND2B, ENSG00000235636, ADARB1, ZSCAN18, ENSG00000253633, RASGRP3, BPNT1, AC009720.1, ZNF799, MIR3196, MSX2, SLC7A3, RHAG, CRTC2, BTBD10, LGMN, LAMP1, RNA5SP352, ZNF581, SPATA12,
RALGPS1, NPM2, SPTBN5, MAGEE1, AC093503.1, CDC42BPB, TEX10, MEIS1, MPEG1, PRANCR, ADGRA3P1, SH2D3C, PIK3CA, MICA, ARHGAP30, SMIM12, RNU6-842P, FSD2, SMG1P5, CIBAR1-DT, MGAT5, RFFL, ERCC6L2, ADORA2B, TRIM59-IFT80,
STK10, BCL2L1, SPMIP10, FIS1, DDX19B, CLEC11A, MIR378J, ENSG00000272911, ENSG00000253172, TRMT13, BTK, RECQL4, HENMT1, JMJD4, PRRC1, CCDC62, SLC25A1, ELF2, RPS6KA2-IT1, POMGNT2, RDM1, TNFAIP1, RIPK2, GRIPAP1, ENSG00000226580,
MBP, BDP1, H3P3, ERCC5, NDUFAF6, RNASEL, SNORA66, ENSG00000248161, NUDT11, POLR2D, NMI, LOC101928450, NLGN4X, PYGB, CPAMD8, ENSG00000196826, EMC10, NFS1, MT-TN, ENSG00000271793, CEND1, GNS, RNU4ATAC18P, ENSG00000248101, TNRC18,
MPDZ, FBF1, PPP3R1, SNORA80C, ENSG00000219682, AL022313.2, BCL9L, SYNGR4, NUDT12, ENSG00000226239, ENSG00000255517, LINC01132, AL627171.1, CDC14B, TXNRD1-AS1, TRAJ8, DNALI1, ANKRD13A, ENSG00000257512, SIRT2, LOC124900192, ENSG00000228663, CERS5, ENSG00000258999, FBXO17,
LBX2-AS1, LURAP1L-AS1, MIR6813, EZH1, PIP5K1C, GABRE, LOC101929270, ENSG00000229204, SNORD110, MED20, ENSG00000228175, MIR151A, ENSG00000254455, OSBPL1A, ENSG00000270859, RNF11, TRBC2, OBSCN-AS1, TSPAN4, ENSG00000244573, B3GNT5, XXYLT1, CD34, LINC01465, ZNF319,
RAD9B, FXR1, SUCLG2, ENSG00000233836, SAP30BP, SCRN1, DHRS11, CPQ, NUAK2, LIMK2, ENSG00000204685, KIF2C, AL031848.1, ZNF821, HOXA4, COL13A1, TMEM265, HLA-C, AC009570.1, CIITA, CAPN10-DT, ENSG00000206120, AL022328.1, AVIL, ST3GAL3,
PPIF, RBM7, WDHD1, NDRG1, LOC107984643, ENSG00000282381, GRIN2C, AC091062.1, HOXB9, PREPL, ENSG00000282278, RNA5SP241, ENSG00000225407, AC091271.1, DYRK1B, MT-TY, SEC61A1, TMEM97, WARS2, GATA3, MCOLN3, VCF2, USP36, PRC1, STX1A,
PCCB, LINC01562, ENSG00000237637, ENSG00000281674, PSEN2, ENSG00000063587, SLC41A1, ZNF619, MED27, SAMD13, MIF4GD, ENPP5, ENSG00000230091, SLC25A27, AL353771.1, ENSG00000266575, C7orf25, ENSG00000270084, AC009065.1, FAM110D, OTUD5, RRP1, ZNF511, TPRG1, RIOK3,
AC243773.2, SMYD4, STK35, S100A5, SLC7A5, DYNLRB2, RPS23, LGALS1, ENSG00000233806, UBE2A, PAPPA, TMEM33, MC5R, PARG, CNPY2, ENSG00000227440, ENSG00000267144, MILR1, LRIG1, TIMM10B, POP5, ENSG00000260990, ENSG00000230258, MIR4482, AC063977.6,
SYCP2, PALB2, SLC35G1, AC102953.2, PRR3, PIP5K1B, PPIL3, MFNG, SDHAP4, DCUN1D5, ERMP1, NRG4, RNU6-45P, CENPE, KCNH5, RPS6KA1, SHFL, ENSG00000258325, FARP2, B3GALT9, AP001178.1, MYL6B-AS1, ENSG00000253553, ENSG00000266950, CYB5R3,
PUS7L, ARHGAP1, RNU5D-1, SYNPO2L, AC092143.2, USP47, ISOC2, FOXJ2, CCNC, ENSG00000214347, UBA2, PIGA, RPL38, KDM1A, NFE2L1, MAP6D1, SCAND3-AS1, ATP8B1, TM7SF3, ENSG00000270441, UBIAD1, MIR130AHG, SNORD27, KLHL27, ERVH48-1,
DDX39A, IL1R1, CHST15, ZNF587B, AKIRIN1, DNAJC6, PDE3B, KRTDAP, AC104794.5, FBXL19-AS1, BICDL1, DPH5-DT, GRHL3, ENSG00000223473, CNKSR1, HCCS, GADD45A, MICOS13, PLD2, LIN52, CLUH, IGFBP3, LINC01910, ENSG00000254678, IGHV3-48,
XPO7, ENSG00000119812, CHMP2B, RRAS, TMUB2, LSMEM1, CELSR1, MAL2, TBC1D2, PCTP, ENSG00000273674, ZSCAN25, UVRAG, CCDC71, CCDC107, CCNL2, USP27X-DT, ENSG00000235021, ENSG00000279565, FBLN5, CBARP, ENSG00000258982, EPM2A, RMC1, SIPA1L3,
HIVEP3, ENSG00000227198, IGSF1, UBE2T, LINC00707, LRRC23, RBM33, CCDC28A, ENSG00000267317, ENSG00000273129, AC136431.1, ENTPD3-AS1, CRIP1, MAP3K3, OTUD7B, OCLN, DEF8, IGHVIII-47-1, AC006504.1, AC016831.1, C2orf76, DAPK1, LOC102723324, RN7SL832P, ULK3,
RNU6-781P, NAGLU, FAM135A, EIF4EBP3, UBE2V1, SPR, MIR3181, DOCK1, ARHGEF26, GJA8, MAP3K13, ENSG00000267322, TRMU, HIST1H3C, GTPBP2, CKMT2-AS1, METTL15, CRABP2, SIAH2, DDX59, AC078795.2, TMEM50A, COQ10A, ENSG00000267360, EIF1AY,
UBE2V2P4, LRP4, TUBB2B, MED18, TRIM28, ENSG00000187988, PTPRCAP, CEBPZOS, ENSG00000217862, PLOD3, STAC, DRAP1, SEC22A, ZNF180, SIAH1, AOAH, PPP1R35, AL392172.1, ZNF782, CLSPN, LOC124906013, AL139124.1, PLIN2, PIERCE2, NUBPL,
ZBTB10, NUDT6, GLYCTK, METTL27, PYROXD1, PSMA3-AS1, NAPRT, AC103796.1, ENSG00000283515, FUT4, TMOD4, LINC01504, RPS18, ENSG00000245385, ZNF268, MRPL17, CXXC4, AC034229.1, ATAD3A, FMC1, MMP15, CD1E, LINC02168, USP49, TAS2R46,
ENSG00000261595, ENSG00000255966, AK5, ERFE, AC027271.1, MIPEPP3, BLMH, DUSP6, ATP6V1H, IRF6, TIA1, STUB1-DT, HOXC-AS1, EFNA3, SNHG29, BAX, VWA8-AS1, CHRNA5, AC073050.1, B4GALNT3, SPOCK3, AC104389.5, DNAJC7, TRAK2, SPMIP4,
PRR12, KIF7, ZNF611, PSIP1, LINC01550, TRPM2, ENSG00000275559, TOP1, HERC5, ENSG00000257523, PMS2P3, DNM1P17, ST7-OT4, ZFYVE19, UAP1, RORC, MNS1, ENSG00000229334, AZIN1, ESF1, AC023866.2, TRERF1, SEMA6C, RNF2, TENT5A,
SERPINI1, BMERB1, SKA2, RMND5B, NLGN2, PDPR2P, RNU5B-1, GSTO1, LUC7L2, HYI, ENSG00000171570, CEP19, TM4SF19, BCLAF1, MIR1279, RPL34P5, MIR4530, RACK1, ENSG00000112541, RPS6KL1, RBMS3, LAS1L, ENSG00000273015, AC008655.2, MIR4746,
CDYL-AS1, ABCA1, SNORA56, DLL4, ZNF529, KCNK6, PKP4, PLAC9, RHBDF2, MTMR1, VKORC1, GUCY1B2, DYRK3-AS1, PLEKHD1, LOC124903852, ZNF655, STK11IP, ENSG00000226200, CD59, SUGT1P3, MLF2, DKFZP434A062, ALCAM, PTRHD1, LINC01234,
RNU6-1304P, PARP1, B3GNT4, PLCD1, DEFB121, TLK2, ZNF592, KLF7, CLNS1A, RC3H1-DT, OLFM3, MRPS5, ENSG00000273432, H2AC11, ENSG00000233203, TPP1, TTC8, ARMC8, AC026726.1, FAM88B, TIMELESS, ENSG00000272693, SLC1A2-AS1, LINC02259, HLCS,
MYL6B, C5, TMEM44, ENSG00000231409, RCL1, ONECUT2, ZNF614, TNK2, CTXN1, ENSG00000278200, FES, SOCS4, FUCA1, PEX14, PURB, GCNT2, TANGO6, TNFRSF11A, LRCH1, ASTL, SNORD7, CCDC136, ARL4A, REXO4, GSTM3,
ALKBH1, FA2H, POLA2, C5orf63, PIWIL2, DGLUCY, LINC02882, RTRAF, IFT20, LINC00642, CTSF, HSDL1, SLC43A1, MIR4659B, RPL21P56, ZFP90, PTGER4, ADAMTS15, AL023806.1, AC133540.1, ENSG00000280109, SLC60A1, TMC7, VPS35, CDK10,
GTSE1-DT, TMOD3, LOC101929657, SERPINB9, INSIG2, EVI5, WDR43, ENSG00000260657, PLEKHF2, ERAL1, ITPR1-DT, ENSG00000278045, JRK, SPCS1, ENSG00000225422, IKBKB-DT, ENSG00000230604, BRMS1L, AC007384.1, RNU6-387P, SLC17A5, FAM66B, AC005324.5, ATP6V0C, PLA2R1,
RPL17, TBCD, INO80E, ERH, SENP5, GJC3, RLF, IFIT5, SNORD88A, MMD, ENSG00000239523, AC083843.2, AC012676.3, RPL21P95, CHD4, CACNG8, MIR301B, EPHX2, SLC25A44, LINC02280, MAP1LC3B, ATP8B2, EPS15L1, NECTIN3, RNPEPL1,
MAML1, LOC642361, LINC02324, ELMOD2, CLU, PHF8, CSNK2B, TMEM179B, TERF2, STRN, SCIRT, ENSG00000273249, ENSG00000274775, GAMT, ENSG00000272772, EIF4H, ENSG00000248015, SCD5, ENSG00000226352, RBBP9, CDH15, PRELID1, CCT3, ITSN2, LARP7,
FAM20B, LRRC61, GRAMD2A, OTUD6B, ZNF653, PORCN, HSPA2, AKAP12, VPS25, SDF2, ENTPD8, AC079305.1, GFPT2, SPIN1, RNU2-23P, GSPT1, ARHGEF16, ZNF37BP, UMAD1, ENSG00000237643, RPS6KB2, TSPAN33, PHF14, CCZ1P1, TCEAL3,
FRG1, SLC25A22, AIG1, VPS13B, TRIB1, ALPK2, CAT, AGAP2, TWIST2, AL360012.1, IL22RA1, FAM110A, AC073896.5, GPR20, OCIAD2, SNORA22, SPIRE2, SLC39A6, ENSG00000235586, ENSG00000240050, KIF5C, ENSG00000250027, DCN, SLC35E2B, CSPG5,
LRRC24, DNAH8, ART5, MIR6766, ANKS6, SNTA1, ENSG00000267168, TRNT1, SLA, SMARCD1, EPHX3, TERF1, PPTC7, MIR138-1, HS3ST3B1, MSLN, MAP7D3, ETNK2, CTNNBL1, DCDC2B, NOB1, ENSG00000264772, ERLIN1, AC010761.2, IER3IP1,
NBR2, RNF150, KATNIP, RPL6, GADD45GIP1, LPIN1, FAM222A-AS1, AC007250.1, EIF5A2, NAT16, RN7SKP80, MRPL28, SLC35F2, SCN1B, CRIPT, KREMEN2, AC011445.2, ENSG00000274430, RN7SL521P, MARCHF10-DT, TMEM60, BLM, AC022007.1, B3GNT2, SH3GL1,
TXLNA, CD101-AS1, BDH2, VMA21, SNRPB, PFKFB2, MAGEA12, RAB3IL1, USF1, AC005614.1, ADCK2, ENSG00000228548, C9orf43, ENSG00000154874, AC002310.2, ENSG00000273331, POU3F2, RORB, FIP1L1, TCF4, SLX4IP, CHST8, FLYWCH2, ETHE1, ENSG00000272884,
AC006483.2, BCL2L12, SYT9-AS1, PCDH10-DT, SNORA55, LCMT2, ENSG00000163156, ENSG00000246095, THBS3-AS1, NARF, ZNF114, AR, RPS12, SMCHD1, UBR4, AGTPBP1, MACROD1, SMIM14-DT, LIPC, RBM18, APOL2, ZNF460-AS1, BHLHE40, AC244453.2, AC008569.2,
LINC02579, PTGES3L-AARSD1, HDGFL3, PMS2, MFSD2A, FANCG, WAPL-DT, AQP6, DUSP9, CLDN7, RN7SKP192, CHI3L1, ZBTB18, E2F6, TMEM30A-DT, GMEB1, C14orf119, GABRQ, LINC02391, RETREG2, AL391262.1, HBP1, CD2AP, ZNF542P, CASC9,
LOXL1, RFESD, RSRP1, AC034102.6, AC018926.2, REEP1, DHPS, ENSG00000280385, NAT9, RNA5S17, H4C16, CNNM3, HNRNPA2B1, ZNF695, IQGAP3, ZNF442, PRCP, ENSG00000259251, USH1G, PAN3, FBXL7, RNU2-24P, KIAA0232, XYLT2, PLAAT1,
HEATR6, MIER2, PARP11, IFT172, TOX-DT, EXO1, GABARAPL2, MLXIP, ENSG00000167774, RBBP6, PLEKHA8P1, RPL23AP5, MBD2, NKX2-8, NAPEPLD, RNF223, GRID1-AS2, RNF43, LAMA5-AS1, ENSG00000279601, PSMD11, CDC20-DT, PRKD2, CEP170, POLR2B,
ENSG00000267375, EIF2B5, ENSG00000233352, NUDT17, OSR2, F10, VAMP4, ENSG00000248375, RPL9, ENSG00000267280, ENSG00000225639, PGAM5, LINC02175, TNFSF12-TNFSF13, ZNF687-AS1, NPHP3, ACTR6, AL157400.5, RNU6-406P, PTER, FBXW4, ZNF85, ABHD12, PISD, ENSG00000253454,
NFKB1, UPF3B, ENSG00000228323, PPP6R2, CCDC171, CD99P1, SUPT5H, MIR3936HG, ENSG00000241990, WDR83, USP48, BBS10, NFATC4, ZNF525, MACIR, FAM227B, MAPT, LPP-AS2, AC005920.4, RPS15, AC098484.2, ENSG00000249141, AC024575.1, Y_RNA, SH3TC2,
RPL13A, SELENOH, PSMD12, KCNC3, ENSG00000234629, ATF7IP2, ANGPTL4, AFF4-DT, MSANTD2, SNORD15B, SGSM1, ENSG00000253875, ADGRF3, RPP38, WWC1, ENSG00000279590, ENSG00000267140, RCC1, NOS3, WFDC3, SLC8B1, HOXD11, ENSG00000235141, MIR219A2HG, ENSG00000255074,
PANK1-AS1, MOB4, ZNF295-AS1, SLC27A4, AL161431.1, LYST, AC004771.4, CD27-AS1, CEP164, VWA5B2, HAUS1, CORO6, ARHGAP42-AS1, ENSG00000255921, MRPL19, SH3D19, SPMIP1, FOXP4-AS1, MBOAT1, PKN2, ENSG00000258623, PAK5, GBX1, EPB41, RTN3,
ADPRS, ENSG00000235081, ZBED3, ENSG00000276189, LINC01547, MTFP1, RPS26, KDM3B, BUB1, CKS2, RAB18, AC100830.2, ITGA7, VAX2, SNORD13, USP12, HELZ, CRK, RBL2, FZD6, TARBP1, FAM133A, LCP2, TMEM132D-AS1, ENSG00000258674,
HES2, ST6GALNAC4, AL139384.2, MERTK, ENSG00000256181, MIR4522, CALD1, B3GALNT2, ENSG00000181097, TMPOP2, HS6ST1, GAS2L1, PPP2R2B, CHCHD7, ENSG00000228242, ENSG00000258748, GNAQ, AL139287.1, AL645608.7, AKR1D1, GMIP, COL17A1, GPR137C, DGCR6L, ENSG00000250247,
PARD6A, EBNA1BP2, PLEKHA4, ENSG00000227910, FAIM, CDCA7L, ELAVL2, CTSV, CLTC, ENSG00000133961, RNA5SP144, SELENOOLP, GGT1, ACAD9, ETS1-AS1, TOB1, MOSMO, FKTN-AS1, SLC45A2, ENSG00000255432, SAR1B, MED6, GALK2, PNPLA3, GADD45G,
AC022150.2, MYCBPAP, DDX3Y, RELL2, PDE2A, SELENOM, PTPN11, AKR1B1, MRPL13, AP2A2, TLX3, ENSG00000282995, PLEKHM3, NPL, MIR5695, MIR181C, ENSG00000279443, DENR, SLC16A7, DNAAF9, ENSG00000270892, SEMA3C, MTMR9LP, NDUFB6, COL4A6,
CHRNA9, LOC124902752, AL355297.2, HSD17B4, AC084117.1, SLC6A9, MYO7B, TTC12, REPIN1, KCNN4, MTRES1, NFKBIL1, AL663074.1, NAALADL1, ENSG00000229694, AC100830.3, ENSG00000281420, RBM15, TSPAN12, AL133215.1, C14orf39, CDK11B, TAOK3, OXCT1, HSPA2-AS1,
NRIP3, COCH-AS1, SBDS, ENSG00000264070, AL359921.1, AL391069.1, ENSG00000230695, Z93241.1, GDE1, MRE11, ENSG00000271857, SLC47A1, SLC10A5, ZNF512B, ATAD3B, GCFC2, ZBTB22, HDAC3, SRGAP1, AC114956.1, AHI1, AC118754.2, HOXA5, NFE2L2, LRP11,
TTF1, ARHGEF28, ZZEF1, ENSG00000232480, NPR3, TTLL5, SLC30A6-DT, SLC25A17, SNORD1C, LOC124900316, ENSG00000232504, ENSG00000280040, ZNF816-ZNF321P, ENSG00000267689, LINC01776, NUDT16, EPS8L1, AC016737.2, CATSPERE, SYNJ2BP-COX16, NDST2, CSPP1, SPEG, NDUFB2-AS1, MRPS30-DT,
RPS3AP28, NOL8, AIMP1, GCA, CHST10, ZNF746, ERICH1, PRKCD, ACTL8, AC125611.3, RN7SKP175, TRAPPC4, EXOSC1, ZNFX1, PDZD7, TMT1B, ENSG00000268015, SCIN, LINC01569, ENSG00000228933, CAPN3, LOC105376805, SPIN3, LPCAT2, C2CD5,
SCAMP1-AS1, ENSG00000223984, DCAF8-DT, SNX15, ENSG00000278922, ENSG00000254829, ARTN, ENSG00000272721, CFAP77, PARAIL, RNU5E-1, TMEM25, MED4, DNTT, URGCP-MRPS24, SURF4, MIR22HG, SOX11, MB21D2, FYN, BRWD3, HELQ, ALDH7A1, ENSG00000229386, ENSG00000260274,
FAM86C2P, LOC100129589, CAPZB, ZNF610, RHCE, DDX39B-AS1, TSC2, TMEM223, ENSG00000261202, HSDL2, NOP2, AL138895.1, OAS3, ENSG00000235944, ELFN2, ZNF548, GSTM5, NPTX2, ENSG00000277269, TMEM40, ENSG00000253258, SRCAP, ASAP1, ENSG00000249740, RNF126,
ENSG00000272172, AC009403.2, AC068789.1, KAZALD1-DT, RBM24, THUMPD3, PARK7, SRSF8, ENSG00000277108, PSD4, PPM1B, STAM2, GPR158, LINC02321, RBM14-RBM4, FAM174A, AC005546.1, ENSG00000213216, PACS1, MIR7111, KPNA6, AC000068.2, PRKCQ-AS1, ADAM10, ZBTB44,
ENSG00000232498, DNAJC3, PHKB, JAML, KRTAP5-5, DLX3, BLOC1S5, ITGB8-AS1, MIB1, ENSG00000256282, AC010223.1, PKNOX1, FAM107B, ACTA2, METAP1D, ALG5, MAPDA, LOC105373888, MIA2-AS1, LLPH-DT, ENSG00000280212, RGPD8, SMAD5, UNK, AC074135.1,
TTC36-AS1, RDH10-AS1, LINC00467, CDH12, ENSG00000225850, ABI3BP, SNORA18, CDK5R2, FLNB, BCR, EIPR1, ENSG00000223635, WDR33, XNDC1N, SPINDOC, HSD11B1L, SNORA62, TRAPPC11, SIAE, EMC3, HTT, ENSG00000283332, RALBP1, NDFIP2-AS1, GRIK4,
GGA3, RAB42, ENSG00000236411, IDH2, AC026740.1, COG5, ENSG00000271002, MTFR1L, NUP93-DT, PPP1R13B, GRAMD4, AC103703.1, ENSG00000272853, CTBP1-AS, UQCC2, ZNF430, ENSG00000231793, SHROOM1, SLC35D2, AC092295.1, PATL1-DT, SGMS2, RNU6-450P, MPG, ENSG00000244627,
RFT1, DENND6A-DT, DNAI7, ZSCAN26, PROM1, ENSG00000258728, ZSCAN23, NDFIP2, PLAAT4, AC073052.2, PLEKHJ1, ENSG00000256035, VPS11, SLC9A7, SPCS3, PHF10, SSBP1, POLDIP2, MAFTRR, ALG10, TVP23B, MGAT4C, GPRC5D-AS1, HSPA5, L2HGDH,
CNN1, ENSG00000272259, ENSG00000256826, INTS6L, CFAP68, RAP2C-AS1, FAM174B, NAT10, FBXL19, PRKRA, ANKRD54, ANTKMT, TROAP, RUVBL1-AS1, LMBR1L, NVL, INTS12, Metazoa_SRP, TMTC4, MIR181A2, PDGFA, MATK, COX17, CAPRIN2, NUP62,
RHOT1, TRIM39, AC034102.3, KLF14, STIM2, EFHD1, UBE2C, AL391095.1, HIKESHI, GRAMD1B, GNL3L, USP34-DT, ATP2B1, AC124283.1, BMS1P17, ENSG00000275784, APTR, AC145285.3, DHRS4, SLC13A3, MYO10, CLN3, VPS16, SPDYC, ENSG00000254450,
PALMD, CDC42EP1, DNAAF6, ZNF431, TIAL1, LCN1P1, ACOT1, C1orf116, AC073896.4, ENSG00000214145, RNF38, FHIP1A-DT, RAB28, AL360268.1, LOC124900469, ZNF674-AS1, NTRK1, AC006299.1, KHDRBS3, MRAS, SEPHS1P6, TCF3, KLHDC4, ACTN2, AGFG1,
HNRNPM, BMP6, LRP5L, WASH5P, RNA5SP284, CACNA1G, MRRF, AC040914.1, MIOS, IPO9-AS1, TMEM63B, PHB1, HBEGF, ENSG00000260729, ENSG00000267598, GALNT13, AC007881.3, ENSG00000279569, MEX3D, FBXO11, MYO1F, ALOX5, ENSG00000230310, LAIR1, SEMA3D,
DEPP1, MAN1B1-DT, FLNC, RBM23, POP1, BBS5, MOSPD2, ENSG00000270433, PDPR, URB1, EIF3J, AC090527.3, PTK7, IFI35, MRPL36, PLEKHM2, ENSG00000280340, ARL1, SETDB2, PXN-AS1, PCDH11X, ELFN1, AVEN, RBM26-AS1, PASK,
PKP3, SLC37A3, PRSS22, TMEM253, NIPSNAP2, FLVCR1, SETD4, HLF, NOXO1, IGSF22, PRDX5, RBMX2, ZFP37, FAM50B, AXIN2, CDH22, ENSG00000226510, AMDHD1, MEMO1P4, TMEM9, FCSK, ZNF41, SF3B4, CES2, CRAT,
AC026124.2, ALDH4A1, AC022558.1, TTC17, PRDM10, ENSG00000278982, C17orf100, LOC107986768, RAB27B, AL732292.2, ESPNL, PRMT3, ITGAX, TBX3, GMPR2, C8G, DHDDS, ACTR5, RPL23, DNAAF2, SMARCA5, MIR6080, GTF2IRD1P1, PXN, ABCA4,
MIR548AA1, PTOV1, RBM33-DT, MSL2, TMEM222, HOMER1, PPP2R5B, ZNF296, ENSG00000279422, PHF2, LOC124903750, ENSG00000235013, ZDHHC24, HSF2, NRM, ZNF818P, AATF, AC004908.2, ENSG00000259799, FHL3, TADA1, AC013394.1, SRP14, ZNF200, AL683887.1,
ENSG00000224361, NECTIN1, CLCN5, CPSF3, CEMIP, ENSG00000223768, ENSG00000242180, DOCK6, ASPHD1, ORC3, MAP3K7, PCBP1, TCAM1P, HTR7P1, GIT1, BEX4, USP38, AIM2, SSH2, GLUD1, ENSG00000270673, GIRGL, MTCO3P11, MT-ND6, DNAJC28,
ZNF710, ENSG00000260007, S100A11, AC005332.4, RTN4RL2, PJA1, NXT1, ZNF585B, PCNX2, ACSM3, LSM1, USP11, CST3, AF230666.2, THUMPD3-AS1, C2orf69, YDJC, LOC124904642, MPRIP, PLAAT3, OR6P1, RCOR1, ARMH4, TMTC2, GLDC,
KDELR1, MIR4512, ZFTA, TAF1D, ENSG00000277752, MT-ND5, SNHG7, SOX18, AC022167.2, AC005828.3, NAF1, EHMT1, IER5L, KLF2-DT, HOXA10-AS, AL080276.2, FAM199X, ENSG00000262670, AKAP10, HEXIM2-AS2, NUP88, SYCE2, PLBD2, LOC105375614, TMEM127,
FTL, COMMD8, AL109976.1, DORIP1, ENSG00000105889, ZNF708, TMEM53, BUD23, ENSG00000223734, CYP2R1, SLC25A48, APOOL, ADAP2, CRY1, LRRC8E, POFUT4, RHBDF1, RN7SL774P, COL9A3, SNORD3D, ANKDD1A, FEN1, MRNIP, KIAA1671, ADH5,
NPRL3, PLEKHF1, DNAH2, ENSG00000227036, ARHGDIB, RFTN1, THRA, SMCR8, ENSG00000278822, ENSG00000203441, SERINC1, GCC2, RNVU1-2A, WDR36, DGKD, ST6GALNAC2, ZNF302, HOXA11, PSMG3, LOC101927018, ANLN, ACD, WDR82, UBE2O, KDM6B,
ASXL2, PLAT, PBX1, FASTK, TRPV6, DCLRE1C, OAZ3, MTURN, TYW3, ZNF207, WDPCP, SDC1, IREB2, HOXC13, DDHD2, SNRPD3, H2BC14, WASL, TMEM254, ENSG00000237317, PKN1, ANXA4, RSL24D1, ZNF222, ENSG00000276528,
PLA2G12A, SHLD2P1, ENSG00000258785, CAPG, RBM3, AL449266.1, LOXL4, GOLGA3, MAGEF1, RNVU1-22, DNAJC11, ANXA7, EPS15-AS1, TMEM161B, ZNF737, TRIM37, PGAP4, SLC22A31, BTNL9, EXOC6, ENSG00000269533, RELL1, C3orf80, LNC-LBCS, DSEL-AS1,
YLPM1, PPP2R5E, PURA, ENSG00000225302, MTA3, TIGD6, AC027796.1, AJUBA, ATP9B, GATAD2A, NSMCE2, PLXDC1, FOXN3-AS1, RNASEK-C17orf49, ZNF92, H2AC4, AQP4-AS1, BABAM1, ENSG00000228350, PTGES, RADIL, KLHL20, MED10, RASSF6, SHISA5,
DGCR2, AC018761.2, COPB1, AC025423.1, ATG9B, PAF1, RNF139-DT, LINC03234, FCMR, SH3BGRL, MIR3134, SNORA5C, MGA, ENSG00000004866, AC092944.1, ENSG00000267395, ENSG00000228782, ENSG00000236017, TJAP1, ARV1, COQ6, CTF1, CHAF1A, CLTCL1, HYCC1,
CCDC66, COPG1, PAAF1, THTPA, TFG, LINC00601, ADAT1, FOCAD-AS1, UTP23, RASAL2, TDP2, ENSG00000259467, CD74, CHML, VTA1, LY6E, ALK, SYCE1L, ENSG00000275646, CA2, ENSG00000282206, GMDS-DT, AL008729.2, ENSG00000234699
